Organism: Homo sapiens
Source: Harmonizome dataset NURSA Protein Complexes
Set type: protein complex
Association: protein-protein complex associations by identification of protein in complex recovered using IP-MS
Measurement: protein complex by immuno-precipitation followed by mass spectrometry

Genes (38):
RFC4, NPM1, TUBB, TUBB6, EXOSC9, SETD1A, NUCLEOLIN, EXOSC4, TUBB2A, HSPA2, TOP2A, LMNA, RPLP0, DCD, PRPF19, HSPA8, RFX5, EXOSC2, RPL10A, HSPG2, HSPA1B, UBQLN4, PGAM5, ZNF30, MKI67,
MIA3, RPL7, HSPA5, TUBB4B, PCBP1, FBP2, LYZ, NEB, RPS8, FOXO4, HNRNPU, PRB3, HSPA6

Set: EPI-2263-1 (PLCG2)
